Organism: Rattus norvegicus
Source: Gene Ontology annotations
Aspect: biological process
Evidence codes: IEA electronic annotation; ISO sequence orthology

Genes annotated directly (5):
- Acvrl1 (activin A receptor like type 1): involved in, ISO
- Bmpr2 (bone morphogenetic protein receptor type 2): involved in, ISO
- Foxf1 (forkhead box F1): involved in, IEA; ISO
- Acvr2b (activin A receptor type 2B): involved in, ISO
- Aplnr (apelin receptor): involved in, IEA; ISO

Further genes annotated to more specific terms (14):
Ccm2 Chrd Efnb2 Eng Ephb4 Heg1 Nkx2-5 Notch1 Notch4 Pitx2 Prox1 Sema3c Tbx20 Vegfa

GO term: venous blood vessel development
The progression of the venous blood vessel over time from its initial formation to the mature structure. Venous blood vessels carry blood back to the heart after the capillary bed.
Identifier: GO:0060841
Parent terms: is a blood vessel development
Child terms with annotated genes: pulmonary myocardium development (3); venous blood vessel morphogenesis (12)
